PTCHD3P1
Homo sapiens, miEAA, NPInter mature

microRNAs (28):
- hsa-miR-526b-3p
- hsa-miR-28-3p
- hsa-miR-135b-5p
- hsa-miR-1224-3p
- hsa-miR-5688
- hsa-miR-151a-3p
- hsa-miR-20b-3p
- hsa-miR-519d-3p
- hsa-miR-143-3p
- hsa-miR-542-3p
- hsa-miR-489-3p
- hsa-miR-4770
- hsa-miR-6893-3p
- hsa-miR-93-3p
- hsa-miR-433-3p
- hsa-miR-3118
- hsa-miR-520f-3p
- hsa-miR-370-3p
- hsa-miR-302b-3p
- hsa-miR-190b-5p
- hsa-miR-134-5p
- hsa-miR-106a-3p
- hsa-miR-381-3p
- hsa-miR-6088
- hsa-miR-190a-5p
- hsa-miR-106b-3p
- hsa-miR-532-3p
- hsa-miR-495-3p
